Organism: Homo sapiens
Source: Alliance of Genome Resources disease annotations
Evidence codes: IAGP association of genotype and phenotype

Associated genes (1):
- COX5A (cytochrome c oxidase subunit 5A): implicated, IAGP

Disease: mitochondrial complex IV deficiency nuclear type 20
A COX deficiency, benign infantile mitochondrial myopathy that has material basis in homozygous mutation in the COX5A gene on chromosome 15q24.2.
Identifier: DOID:0070505
Synonyms: COX5A-RELATED CONDITION; MC4DN20
Parent terms: is a autosomal recessive disease; is a COX deficiency, benign infantile mitochondrial myopathy
